GO term: propanoate transmembrane transport
Species: Macaca mulatta
Database: Gene Ontology annotations
Description: The directed movement of propionate into, out of or within a cell, or between cells, by means of some agent such as a transporter or pore.
Identifier: GO:0015730
Synonyms: propionate transport
Parent terms: is a short-chain fatty acid transmembrane transport
Aspect: biological process
Evidence codes: IBA biological aspect of ancestor; IEA electronic annotation

Genes annotated directly (1):
- SLC5A8 (solute carrier family 5 member 8): involved in, IBA; IEA
